O-F-AMIDINE
Homo sapiens, DGIdb

Targets (4):
- PADI1 (peptidyl arginine deiminase 1): inhibitor; DTC, GuideToPharmacology
- PADI2 (peptidyl arginine deiminase 2): DTC
- PADI3 (peptidyl arginine deiminase 3): DTC
- PADI4 (peptidyl arginine deiminase 4): inhibitor; DTC, GuideToPharmacology
